# Silverman-Handmaker type dyssegmental dysplasia

Organism: Danio rerio
Source: Alliance of Genome Resources disease annotations
Evidence codes: IEA electronic annotation

An osteochondrodysplasia characterized by short-limbed dwarfism, anisospondyly, and neonatal lethality that has material basis in autosomal recessive inheritance of homozygous or compound heterozygous mutation in the gene encoding perlecan (HSPG2) on chromosome 1p36.

Associated genes (1):
- hspg2 (heparan sulfate proteoglycan 2): implicated via orthology, IEA based on HSPG2 (Hsa), Hspg2 (Mmu)

Identifier: DOID:0090032
Synonyms: anisospondylic camptomicromelic dwarfism; anisospondylic camptomicromelic dwarfism, Silverman-Handmaker type; DDSH; Dyssegmental dwarfism; Dyssegmental Dwarfism, Silverman-Handmaker Type; dyssegmental dysplasia
Parent terms: is a autosomal recessive disease; is a osteochondrodysplasia; is a Dwarfism
